Organism: Mus musculus
Source: miEAA, GO Annotations indirect mature

microRNAs (167):
mmu-miR-410-3p, mmu-miR-7013-3p, mmu-miR-33-5p, mmu-miR-1949, mmu-miR-466e-3p, mmu-miR-495-3p, mmu-miR-24-3p, mmu-miR-23b-3p, mmu-miR-7116-3p, mmu-miR-363-5p, mmu-miR-876-5p, mmu-miR-202-5p, mmu-miR-106a-5p, mmu-miR-5119, mmu-miR-324-3p, mmu-miR-34c-5p, mmu-miR-1199-5p, mmu-miR-148a-3p, mmu-miR-133a-5p, mmu-miR-23a-3p, mmu-miR-344-3p, mmu-miR-200a-3p, mmu-miR-466q, mmu-miR-1b-5p, mmu-miR-134-5p,
mmu-miR-129-5p, mmu-miR-741-3p, mmu-miR-3071-5p, mmu-miR-6951-3p, mmu-miR-31-5p, mmu-miR-20b-5p, mmu-miR-1195, mmu-miR-467g, mmu-miR-344e-3p, mmu-miR-26b-5p, mmu-miR-466i-3p, mmu-miR-501-5p, mmu-miR-3097-3p, mmu-miR-5101, mmu-let-7a-5p, mmu-miR-145a-5p, mmu-miR-200c-3p, mmu-miR-205-5p, mmu-miR-101a-3p, mmu-miR-9-5p, mmu-miR-297a-5p, mmu-miR-380-3p, mmu-miR-466p-3p, mmu-miR-466i-5p, mmu-miR-409-3p,
mmu-miR-743a-3p, mmu-miR-5135, mmu-miR-34a-3p, mmu-miR-669d-5p, mmu-miR-21a-5p, mmu-miR-466b-3p, mmu-miR-30e-5p, mmu-miR-758-3p, mmu-miR-1298-5p, mmu-miR-130b-3p, mmu-miR-1947-5p, mmu-miR-434-3p, mmu-miR-344d-3p, mmu-miR-7b-5p, mmu-miR-1897-5p, mmu-miR-5124a, mmu-miR-374b-5p, mmu-miR-297b-3p, mmu-miR-335-3p, mmu-miR-3095-3p, mmu-miR-3473d, mmu-miR-3473c, mmu-miR-1892, mmu-miR-494-3p, mmu-miR-17-5p,
mmu-miR-34b-5p, mmu-miR-362-3p, mmu-miR-122-5p, mmu-miR-19a-3p, mmu-miR-717, mmu-miR-146b-5p, mmu-miR-3082-5p, mmu-miR-466n-3p, mmu-miR-146a-5p, mmu-miR-687, mmu-miR-15a-5p, mmu-miR-141-3p, mmu-miR-27a-3p, mmu-miR-466a-3p, mmu-miR-466k, mmu-miR-370-3p, mmu-miR-369-3p, mmu-miR-449a-5p, mmu-miR-27b-3p, mmu-miR-511-3p, mmu-miR-466c-3p, mmu-miR-181b-5p, mmu-miR-743b-3p, mmu-miR-19b-3p, mmu-miR-425-5p,
mmu-miR-154-5p, mmu-miR-669c-3p, mmu-miR-362-5p, mmu-miR-101b-3p, mmu-miR-466m-3p, mmu-miR-301b-3p, mmu-miR-186-5p, mmu-miR-669f-3p, mmu-miR-210-3p, mmu-miR-378a-3p, mmu-miR-582-5p, mmu-miR-3089-5p, mmu-miR-690, mmu-miR-199a-5p, mmu-miR-34a-5p, mmu-miR-875-5p, mmu-miR-26a-5p, mmu-miR-338-3p, mmu-miR-136-5p, mmu-miR-453, mmu-miR-466d-3p, mmu-miR-378b, mmu-miR-466g, mmu-let-7b-5p, mmu-miR-30c-5p,
mmu-miR-674-5p, mmu-miR-17-3p, mmu-miR-155-5p, mmu-miR-539-5p, mmu-miR-466o-3p, mmu-miR-2136, mmu-miR-329-3p, mmu-miR-223-3p, mmu-miR-150-5p, mmu-miR-125b-5p, mmu-miR-107-3p, mmu-miR-466d-5p, mmu-miR-144-3p, mmu-miR-467f, mmu-miR-1b-3p, mmu-miR-7078-3p, mmu-miR-669m-3p, mmu-miR-181a-5p, mmu-miR-142a-5p, mmu-miR-202-3p, mmu-miR-541-5p, mmu-miR-665-3p, mmu-miR-343, mmu-miR-466f-3p, mmu-miR-140-5p,
mmu-miR-29b-2-5p, mmu-miR-677-5p, mmu-miR-340-5p, mmu-miR-3069-3p, mmu-miR-139-5p, mmu-miR-706, mmu-miR-124-3p, mmu-miR-466l-5p, mmu-miR-3066-5p, mmu-miR-30a-5p, mmu-miR-1192, mmu-miR-709, mmu-miR-1956, mmu-miR-196a-5p, mmu-miR-146a-3p, mmu-miR-124-5p, mmu-miR-712-5p

microRNA set: epithelial to mesenchymal transition (GO:0001837)
